Organism: Mus musculus
Source: Rat Genome Database disease ontology annotations
Evidence codes: IAGP association of genotype and phenotype; ISO sequence orthology

Genes annotated directly (2):
- Myrf (myelin regulatory factor): ISO PMID:31048900
- Prss56 (serine protease 56): IAGP from MouseDO; ISO from ClinVar PMID:25741868

Further genes annotated to more specific terms (3):
- Mfrp (membrane frizzled-related protein)
- Tmem98 (transmembrane protein 98)
- Fus (fused in sarcoma)

Disease: nanophthalmos
A microphthalmia that is characterized by a small eye with a short axial length, severe hyperopia, an elevated lens/eye ratio, and a high incidence of angle-closure glaucoma.
Identifier: DOID:0080634
Synonyms: nanophthalmia
Parent terms: is a microphthalmia
Child terms with annotated genes: Nanophthalmos 1 (1); Nanophthalmos 2 (1); Nanophthalmos 4 (2)
